Organism: Mus musculus
Source: Gene Ontology annotations
Aspect: biological process
Evidence codes: IDA direct assay; IEA electronic annotation; IMP mutant phenotype; ISO sequence orthology; ISS sequence or structural similarity; TAS traceable author statement

Genes annotated directly (14):
- Mapk14 (mitogen-activated protein kinase 14): involved in, ISO
- Yap1 (yes-associated protein 1): involved in, ISS
- Rnf8 (ring finger protein 8): involved in, IMP PMID:19015238
- Abl1 (Abl proto-oncogene 1, non-receptor tyrosine kinase): involved in, ISS; IEA; ISO
- Cry1 (cryptochrome circadian regulator 1): involved in, IDA PMID:24489120
- Chek2 (checkpoint kinase 2): acts upstream of or within, IDA (occurs in fibroblast) PMID:14744935; ISO | involved in, ISS; ISO
- Chek1 (checkpoint kinase 1): involved in, ISS; ISO; IEA
- Atad5 (ATPase family, AAA domain containing 5): acts upstream of or within, IMP PMID:15983387
- Casp9 (caspase 9): involved in, ISS; IEA; ISO
- Fbxo31 (F-box protein 31): acts upstream of or within, ISO | involved in, IEA; ISO
- Cep63 (centrosomal protein 63): involved in, ISS
- Bid (BH3 interacting domain death agonist): involved in, TAS PMID:18309324
- Map3k7 (mitogen-activated protein kinase kinase kinase 7): acts upstream of or within, ISO
- Atm (ataxia telangiectasia mutated): involved in, ISS; IEA; ISO

Genes annotated directly: involved in, IEA; ISO (5):
Gadd45a, Grb2, Mapk3, Rbx1, Wnt1

Further genes annotated to more specific terms (134):
Aars1, Abraxas1, Acer2, Atf2, Atr, Atrip, Atrx, Babam1, Babam2, Batf, Bcl3, Blm, Brca1, Brca2, Brcc3, Brcc3dc, Brsk1, Cables2, Casp2, Ccnd1, Ccng1, Cdc14b, Cdc5l, Cdc5lrt8, Cdc5lrt9,
Cdk1, Cdk5rap3, Cdkn1a, Clock, Clspn, Cradd, Creb3l1, Csprs, D7Ertd443e, Dgkz, Donson, Dot1l, Dtl, Dtx3l, E2f1, E2f7, Eif2ak4, Eme1, Eme2, Ercc6, Fancd2, Foxm1, Foxn3, Foxo3, Foxo4,
Fzr1, Gigyf2, Gnb1l, H2ax, Hinfp, Hipk2, Hus1, Hus1b, Ier3, Ints7, Kat5, Lyn, Mad2l2, Map3k20, Mbd4, Mbtps1, Mbtps2, Mdm2, Mdm4, Mif, Mre11a, Mrnip, Msh2, Muc1, Mus81,
Myo6, Nbn, Ndrg1, Ndufs6, Nek11, Nop53, Parp9, Paxip1, Pidd1, Plk1, Pml, Ppm1d, Ppp2r5c, Prap1, Prkdc, Prpf19, Ptpn11, Rad1, Rad17, Rad9a, Rad9b, Rbm38, Rfwd3, Rhno1, Rint1,
Rnf168, Rpa2, Rpl26, Rps27l, Rps6ka6, Sde2, Sesn2, Slc39a13, Slc39a7, Sp100, Stk38, Syf2, Taok1, Taok2, Taok3, Tfap4, Ticrr, Timeless, Tipin, Tiprl, Topbp1, Trex1, Triap1, Trim39, Trp53,
Trp53bp1, Tsnax, Ufl1, Uimc1, Usp10, Usp28, Wac, Xpc, Zfp830

GO term: signal transduction in response to DNA damage
A cascade of processes induced by the detection of DNA damage within a cell.
Identifier: GO:0042770
Synonyms: DNA damage response, signal transduction; response to DNA damage stimulus by intracellular signaling cascade
Parent terms: is a DNA damage response; is a intracellular signal transduction
Child terms with annotated genes: DNA damage checkpoint signaling (103); DNA damage response, signal transduction by p53 class mediator (46); DNA damage response, signal transduction resulting in transcription (1)
